embryonic axis specification
Drosophila melanogaster, Gene Ontology annotations

The establishment, maintenance and elaboration of a pattern along a line or a point in an embryo.

Identifier: GO:0000578
Parent terms: is a axis specification; is a embryonic pattern specification
Child terms with annotated genes: zygotic specification of dorsal/ventral axis (2); anterior/posterior axis specification, embryo (107)
Aspect: biological process
Evidence codes: IMP mutant phenotype

Genes annotated directly (2):
- armi (armitage): involved in, IMP PMID:15035984
- loco (locomotion defects): involved in, IMP PMID:11731228

Further genes annotated to more specific terms (108):
- aPKC (atypical protein kinase C)
- aub (aubergine)
- baz (bazooka)
- bcd (bicoid)
- bowl (brother of odd with entrails limited)
- bru1 (bruno 1)
- btz (barentsz)
- capu (cappuccino)
- CG7483 (uncharacterized protein)
- Chc (Clathrin heavy chain)
- chic (chickadee)
- cic (capicua)
- clos (closca)
- cnk (connector enhancer of ksr)
- CSN5 (COP9 signalosome subunit 5)
- csul (capsuleen)
- csw (corkscrew)
- cuff (cutoff)
- DCP1 (Decapping protein 1)
- DCP2 (Decapping protein 2)
- DCTN2-p50 (Dynactin 2, p50 subunit)
- Dg (Dystroglycan)
- didum (dilute class unconventional myosin)
- dlg1 (discs large 1)
- dos (daughter of sevenless)
- dpp (decapentaplegic)
- Dsor1 (Downstream of raf1)
- egl (egalitarian)
- exu (exuperantia)
- fs(1)h (female sterile (1) homeotic)
- fs(1)K10 (female sterile (1) K10)
- fs(1)M3 (female sterile (1) M3)
- fs(1)N (female sterile (1) Nasrat)
- Ge-1 (Ge-1)
- glo (glorund)
- Grip128 (Grip128)
- Grip75 (Grip75)
- grk (gurken)
- gt (giant)
- gus (gustavus)
- hb (hunchback)
- Hrb27C (Heterogeneous nuclear ribonucleoprotein at 27C)
- Hsp83 (Heat shock protein 83)
- IKKepsilon (I-kappaB kinase epsilon)
- Khc (Kinesin heavy chain)
- kni (knirps)
- Kots (Kotsubu)
- Kr (Kruppel)
- ksr (kinase suppressor of ras)
- l(2)gl (lethal (2) giant larvae)
- lic (licorne)
- lost (lost)
- lsn (larsen)
- mael (maelstrom)
- mago (mago nashi)
- MED31 (Mediator complex subunit 31)
- Mer (Merlin)
- mir-184 (mir-184 stem loop)
- mira (miranda)
- Mkrn1 (Makorin 1)
- Moe (Moesin)
- mon2 (monensin sensitivity 2)
- msps (mini spindles)
- nanos (nanos)
- oc (ocelliless)
- orb (oo18 RNA-binding protein)
- osk (oskar)
- papi (papi)
- par-1 (par-1)
- Pat1 (Protein interacting with APP tail-1)
- Pka-C1 (Protein kinase, cAMP-dependent, catalytic subunit 1)
- pll (pelle)
- psq (pipsqueak)
- pum (pumilio)
- qin (qin)
- Rab6 (Rab6)
- Raf (Raf oncogene)
- Ras85D (Ras oncogene at 85D)
- RasGAP1 (Ras GTPase activating protein 1)
- Rbsn-5 (Rabenosyn-5)
- rl (rolled)
- rump (rumpelstiltskin)
- sax (saxophone)
- scrib (scribble)
- Shc (SHC-adaptor protein)
- slp1 (sloppy paired 1)
- SmD3 (Small ribonucleoprotein particle protein SmD3)
- smg (smaug)
- spir (spire)
- spn-E (spindle E)
- spn-F (spn-F)
- sqd (squid)
- sqh (spaghetti squash)
- Sry-delta (Serendipity delta)
- stau (staufen)
- swa (swallow)
- tej (tejas)
- tll (tailless)
- Tm1 (Tropomyosin 1)
- tor (torso)
- trk (trunk)
- tsl (torso-like)
- tsu (tsunagi)
- tud (tudor)
- vas (vasa)
- vls (valois)
- Vps25 (Vacuolar protein sorting 25)
- Vps36 (Vacuolar protein sorting 36)
